Organism: Homo sapiens
Source: Enrichr library ARCHS4 TFs Coexp
Set type: genes whose expression correlates most with the named gene across public RNA-seq samples
Resource: http://amp.pharm.mssm.edu/archs4

Genes (299):
ABCF1, ABL1, AEN, AHCY, AK2, AL589743.1, ALDH1A2, ALYREF, ANP32B, ARHGDIA, ATAD3A, ATF4, ATXN2L, AXIN1, BCOR, BOP1, BRD2, BUB1, C1QBP, CAD, CAPN15, CARM1, CCDC137, CCDC86, CCT3,
CDC25A, CDC37, CDC45, CDCA5, CDK16, CDKN2A, CDKN2C, CDT1, CEBPG, CEP72, CH17-53B9.2, CHAF1A, CHCHD10, CHERP, CHTF18, CLUH, CNOT3, COASY, COCH, CSNK1G2, CTB-50L17.10, DAZAP1, DCAF15, DDX21, DDX41,
DDX54, DHX34, DHX37, DPH2, DSCR4, DUS1L, E2F1, E2F3, EDC4, EEF2, EIF3B, EIF3G, EIF4G1, EIF5A, EMD, ENTR1, ESPL1, EXO1, FARSA, FOXC1, FOXK2, GART, GATAD2A, GCN1, GEMIN4,
GRWD1, GTF3C1, H2AX, HASPIN, HCFC1, HDAC1, HGH1, HIRA, HMX1, HNRNPAB, HNRNPL, HNRNPUL1, HOXB6, HOXB9, HOXC4, HOXC9, HOXD10, HOXD11, HOXD13, HPS6, ILF3, ILRUN, IMPDH1, INCENP, INO80E,
IPO4, IRAK1, IRF2BP1, IRS4, KDM5C, KHSRP, KIFC1, KLF16, KLHL15, KLHL17, KMT2B, KMT5A, KPNB1, LINC02693, LMNB1, LMNB2, LONP1, LRFN1, LRIT3, LRRC14, LZTR1, MAGEA2, MAZ, MBD3, MCM2,
MCM4, MCM7, MDC1, MED25, MEPCE, MNX1, MRPL12, MRPL28, MRPL4, MRPS2, MRPS34, MTA1, MTA2, MTHFD1L, MTX1, MYBBP1A, MYBL2, NAA10, NCAPD2, NCLN, NCR3LG1, NDOR1, NELFB, NKX2-4, NKX2-5,
NLE1, NME2, NOC2L, NOP14, NUP153, NUP188, NUP205, NUP210, OR51B5, ORC1, PA2G4, PAGE1, PARP1, PDCD11, PDCD2, PES1, PGAM5, PHB2, PHF19, PKMYT1, PKN3, POLD1, POLG, POLRMT, POM121,
POP7, PPAN, PPP5C, PPP6R1, PRAME, PRDM13, PRELID1, PRMT2IP, PRPF19, PRPF8, PRR14, PRR22, PRRC2A, PSMD3, PTBP1, PUSL1, PWP2, PYCR1, PYCR2, RABL6, RAC3, RANBP1, RAVER1, RBM42, RCC1,
RECQL4, REXO1, REXO4, RHOXF2, RNF126, RNF40, RNPS1, RP11-844P9.2, RP3-426I6.2, RP6-24A23.6, RPL23AP42, RPL27, RPL4, RPL7A, RPS17, RPS2, RPS8, RRP1, RRP1B, RUMY4, SAGE1, SAMD11, SAPCD2, SCML1, SENP3,
SERBP1, SESN2, SETD1A, SF3A1, SF3A2, SF3B2, SHMT2, SLC1A5, SLC25A1, SLC25A10, SLC4A2, SLC7A1, SMARCD2, SMC1A, SMG5, SMPD4, SNAPC4, SNRPA, SNRPB, SPAG5, SPSB2, SRCAP, SRM, SRRT, SSRP1,
STRN4, STUB1, TAOK2, TBX1, TCOF1, TEX19, THOP1, TICRR, TLX1, TMEM201, TMEM250, TMUB1, TOMM40, TOP3B, TRABD, TRAP1, TRIM11, TRIM28, TRIP6, TRMT2A, TROAP, TTLL12, TUFM, TWNK, TXNP1,
U2AF2, UBE2M, UBE2S, UPF1, URB2, VARS1, VENTXP3, WDR5, XKR3, XPO6, XRCC3, YARS1, YBX1, YDJC, YRDC, ZMYND19, ZNF282, ZNF503, ZNF598, ZNF646, ZNF703, ZNF768, ZNF777, ZNF787

Gene set: ISL2 human tf ARCHS4 coexpression
